Organism: Mus musculus
Source: Gene Ontology annotations
Aspect: molecular function
Evidence codes: IC inferred by curator; IDA direct assay; IEA electronic annotation; ISO sequence orthology; ISS sequence or structural similarity

Genes annotated directly (7):
- Zdhhc15 (zinc finger, DHHC domain containing 15): enables, IC PMID:28167757; IEA
- Zdhhc17 (zinc finger, DHHC domain containing 17): enables, IC PMID:28167757; IEA
- Zdhhc2 (zinc finger, DHHC domain containing 2): enables, IDA PMID:28167757; IEA
- Zdhhc20 (zinc finger, DHHC domain containing 20): enables, ISS; IEA; ISO
- Zdhhc3 (zinc finger, DHHC domain containing 3): enables, IC PMID:28167757; IEA
- Zdhhc6 (zinc finger, DHHC domain containing 6): enables, ISS; IEA; ISO
- Zdhhc7 (zinc finger, DHHC domain containing 7): enables, IC PMID:28167757; IEA

GO term: protein-cysteine S-stearoyltransferase activity
Catalysis of the transfer of a stearoyl (systematic name, octadecanoyl) group to a sulfur atom on the cysteine of a protein molecule, in the reaction: octadecanoyl-CoA + L-cysteinyl-[protein] = CoA + S-octadecanoyl-L-cysteinyl-[protein].
Identifier: GO:0140439
Parent terms: is a protein-cysteine S-acyltransferase activity
